phospholipid scramblase activity
Candida dubliniensis CD36, Gene Ontology annotations

Catalysis of the movement of phospholipids from one membrane bilayer leaflet to the other, by an ATP-independent mechanism.

Identifier: GO:0017128
Parent terms: is a intramembrane lipid carrier activity
Aspect: molecular function
Evidence codes: IEA electronic annotation

Genes annotated directly (1):
- CD36_54070 (uncharacterized protein): enables, IEA
